Organism: Homo sapiens
Source: Probes & Drugs

Targets (7):
- ALDH1A1 (aldehyde dehydrogenase 1 family member A1): biochemical pActivity 4.9
- AMPC: biochemical pActivity 4.1
- DNAB: biochemical pActivity 4.71
- HPGD (15-hydroxyprostaglandin dehydrogenase): biochemical pActivity 4.55
- MAPT (microtubule associated protein tau): biochemical pActivity 4.78
- RAD51 (RAD51 recombinase): biochemical pActivity 5.46
- RORC (RAR related orphan receptor C): biochemical pActivity 4.7

Compound: PD232220
